Organism: Drosophila melanogaster
Source: Gene Ontology annotations
Aspect: molecular function
Evidence codes: HDA high-throughput direct assay; IBA biological aspect of ancestor; IDA direct assay; IEA electronic annotation; ISM sequence model; ISS sequence or structural similarity; NAS non-traceable author statement; TAS traceable author statement

Genes annotated directly (172):
- bonsai: enables, TAS PMID:17927810; IEA; ISS PMID:11402041
- CRIF: enables, ISS
- mRpL1: enables, IEA; ISS; IBA
- mRpL10: enables, TAS PMID:17927810; ISS; IBA
- mRpL11: enables, TAS PMID:17927810; IEA; IBA
- mRpL12: enables, TAS PMID:17927810; IEA; IBA
- mRpL13: enables, TAS PMID:17927810; IEA; IBA
- mRpL14 (mitochondrial ribosomal protein L14): enables, TAS PMID:17927810; IEA
- mRpL15: enables, TAS PMID:17927810; IEA; IBA
- mRpL16: enables, TAS PMID:17927810; IEA; ISS; IBA
- mRpL17: enables, TAS PMID:17927810; IEA; ISS; IBA
- mRpL18: enables, TAS PMID:17927810; IEA
- mRpL19: enables, TAS PMID:17927810; IEA; ISS; IBA
- mRpL2: enables, TAS PMID:17927810; IEA; ISS; IBA
- mRpL20: enables, TAS PMID:17927810; IEA; IBA
- mRpL21: enables, TAS PMID:17927810; IEA; IBA; ISS PMID:11551941
- mRpL22: enables, TAS PMID:17927810; IEA; ISS; IBA
- mRpL23 (mitochondrial ribosomal protein L23): enables, TAS PMID:17927810; IEA; IBA
- mRpL24: enables, TAS PMID:17927810; IEA; IBA
- mRpL27: enables, TAS PMID:17927810; IEA; ISS; IBA
- mRpL28: enables, TAS PMID:17927810; IEA; IBA; ISS PMID:11551941
- mRpL3: enables, TAS PMID:17927810; IEA; ISS; IBA
- mRpL30: enables, TAS PMID:17927810; IEA; IBA
- mRpL32: enables, TAS PMID:17927810; ISS; IBA
- mRpL33: enables, TAS PMID:17927810; ISS
- mRpL34: enables, TAS PMID:17927810; IEA
- mRpL35: enables, TAS PMID:17927810; IEA
- mRpL36: enables, TAS PMID:17927810; IEA; ISS
- mRpL37: enables, TAS PMID:17927810; IEA
- mRpL38: enables, TAS PMID:17927810; ISS
- mRpL39: enables, TAS PMID:17927810
- mRpL4: enables, TAS PMID:17927810; IEA; ISS; IBA
- mRpL40: enables, TAS PMID:17927810; IBA
- mRpL41: enables, TAS PMID:17927810; IEA; ISS; IBA
- mRpL42 (mitochondrial ribosomal protein L42): enables, TAS PMID:17927810
- mRpL43: enables, TAS PMID:17927810; IEA; IBA
- mRpL44 (mitochondrial ribosomal protein L44): enables, TAS PMID:17927810
- mRpL45: enables, TAS PMID:17927810
- mRpL46: enables, TAS PMID:17927810; IEA; ISS; IBA
- mRpL47: enables, TAS PMID:17927810; IEA; ISS; IBA
- mRpL48: enables, TAS PMID:17927810; IBA
- mRpL49: enables, TAS PMID:17927810; IEA; ISS; IBA
- mRpL50: enables, TAS PMID:17927810
- mRpL51: enables, TAS PMID:17927810; IEA; ISS; IBA; 1 more
- mRpL52: enables, TAS PMID:17927810; IEA; ISS
- mRpL53: enables, TAS PMID:17927810; ISS
- mRpL54: enables, TAS PMID:17927810; ISS; IBA
- mRpL55: enables, TAS PMID:17927810; IEA; ISS; IBA
- mRpL9: enables, TAS PMID:11279069; TAS PMID:17927810; IEA; IBA
- mRpS10: enables, TAS PMID:17927810; ISS
- mRpS11 (mitochondrial ribosomal protein S11): enables, TAS PMID:17927810; IEA; IBA; ISS PMID:11402041
- mRpS14 (mitochondrial ribosomal protein S14): enables, TAS PMID:17927810; IEA; IBA
- mRpS16: enables, TAS PMID:17927810; IEA; IBA; ISS PMID:11402041
- mRpS17: enables, TAS PMID:17927810; IEA; ISS; ISS PMID:11279123; 1 more
- mRpS18A (mitochondrial ribosomal protein S18A): enables, TAS PMID:17927810; IEA; ISS; IBA; 1 more
- mRpS18B: enables, TAS PMID:17927810; IEA; ISS PMID:11402041
- mRpS18C: enables, TAS PMID:17927810; IEA; ISS; IBA
- mRpS2: enables, TAS PMID:17927810; IEA; IBA; ISS PMID:11402041
- mRpS21: enables, TAS PMID:17927810; IEA
- mRpS22: enables, TAS PMID:17927810; ISS; IBA
- mRpS23: enables, TAS PMID:17927810; IEA
- mRpS24: enables, TAS PMID:17927810; ISS; ISS PMID:11279123
- mRpS25: enables, TAS PMID:17927810; IEA; IBA
- mRpS26: enables, TAS PMID:17927810
- mRpS28: enables, TAS PMID:17927810; IBA
- mRpS29: enables, TAS PMID:17927810; ISS; IBA
- mRpS30: enables, TAS PMID:17927810; IEA
- mRpS31: enables, TAS PMID:17927810; IEA
- mRpS33: enables, TAS PMID:17927810
- mRpS34: enables, TAS PMID:17927810; IEA; IBA; ISS PMID:11279123
- mRpS35: enables, TAS PMID:17927810; IEA; ISS; IBA
- mRpS5: enables, TAS PMID:17927810; IEA; IBA
- mRpS6 (mitochondrial ribosomal protein S6): enables, TAS PMID:17927810; IEA; IBA; ISS PMID:11402041
- mRpS7: enables, TAS PMID:17927810; ISS; IBA
- mRpS9 (mitochondrial ribosomal protein S9): enables, TAS PMID:17927810; IEA; ISS; IBA
- mt:lrRNA: enables, NAS PMID:12655640; IDA PMID:23300484; IEA
- mt:srRNA (mitochondrial small ribosomal RNA): enables, ISM PMID:1455227
- Rack1: enables, IDA PMID:23636399
- RpL10 (Ribosomal protein L10): enables, HDA PMID:16889426; TAS PMID:17927810; IDA PMID:23636399; IEA; 1 more
- RpL10Aa: enables, TAS PMID:17927810; IEA
- RpL10Ab: enables, TAS PMID:17927810; IDA PMID:23636399; IEA
- RpL11: enables, HDA PMID:16889426; TAS PMID:17927810; IDA PMID:23636399; IEA; 1 more
- RpL12: enables, HDA PMID:16889426; TAS PMID:17927810; IDA PMID:23636399; IEA; 1 more
- RpL13: enables, HDA PMID:16889426; TAS PMID:17927810; IDA PMID:23636399; IEA; 1 more
- RpL13A: enables, HDA PMID:16889426; TAS PMID:17927810; IDA PMID:23636399; IEA; 1 more
- RpL14: enables, HDA PMID:16889426; TAS PMID:17927810; IDA PMID:23636399; IEA; 1 more
- RpL15: enables, TAS PMID:17927810; IDA PMID:23636399; IEA; IBA
- RpL17: enables, TAS PMID:17927810; IDA PMID:23636399; IEA; IBA
- RpL18: enables, HDA PMID:16889426; TAS PMID:17927810; IDA PMID:23636399; IEA; 1 more
- RpL18A: enables, TAS PMID:17927810; IDA PMID:23636399; IEA; IBA
- RpL19: enables, HDA PMID:16889426; TAS PMID:17927810; IDA PMID:23636399; IEA; 1 more
- RpL21: enables, HDA PMID:16889426; TAS PMID:17927810; IDA PMID:23636399; IEA; 1 more
- RpL22: enables, HDA PMID:16889426; TAS PMID:17927810; IDA PMID:23636399; IEA; 1 more
- RpL22-like (Ribosomal protein L22-like): enables, TAS PMID:17927810; IEA; IBA
- RpL23: enables, TAS PMID:17927810; IDA PMID:23636399; IEA; IBA
- RpL23A: enables, HDA PMID:16889426; TAS PMID:17927810; IDA PMID:23636399; IEA; 1 more
- RpL24: enables, HDA PMID:16889426; TAS PMID:17927810; IDA PMID:23636399; IEA; 1 more
- RpL24-like: enables, TAS PMID:17927810; IEA
- RpL26: enables, HDA PMID:16889426; TAS PMID:17927810; IDA PMID:23636399; IEA; 1 more
- RpL27: enables, TAS PMID:17927810; IDA PMID:23636399; IEA; IBA
- RpL27A: enables, HDA PMID:16889426; TAS PMID:17927810; IDA PMID:23636399; IEA; 1 more
- RpL28: enables, TAS PMID:17927810; IDA PMID:23636399; IEA
- RpL29: enables, TAS PMID:17927810; IDA PMID:23636399; IEA; IBA
- RpL3: enables, TAS PMID:17927810; IDA PMID:23636399; IEA; IBA
- RpL30: enables, HDA PMID:16889426; TAS PMID:17927810; IDA PMID:23636399; IEA; 1 more
- RpL31: enables, HDA PMID:16889426; TAS PMID:17927810; IDA PMID:23636399; IEA; 1 more
- RpL32: enables, TAS PMID:17927810; IDA PMID:23636399; IEA
- RpL34a: enables, TAS PMID:17927810; IDA PMID:23636399; IEA; IBA
- RpL34b: enables, HDA PMID:16889426; TAS PMID:17927810; IEA; IBA
- RpL35: enables, HDA PMID:16889426; TAS PMID:17927810; IEA; IBA
- RpL35A: enables, HDA PMID:16889426; TAS PMID:17927810; IEA; IBA
- RpL36: enables, HDA PMID:16889426; TAS PMID:17927810; IDA PMID:23636399; IEA; 1 more
- RpL36A: enables, TAS PMID:17927810; IDA PMID:23636399; IEA; IBA
- RpL37-1: enables, TAS PMID:17927810; IDA PMID:23636399; IEA; IBA
- RpL37-2: enables, TAS PMID:17927810; IEA; IBA
- RpL37A: enables, TAS PMID:17927810; IDA PMID:23636399; IEA; IBA
- RpL38: enables, HDA PMID:16889426; TAS PMID:17927810; IDA PMID:23636399; IEA; 1 more
- RpL39 (Ribosomal protein L39): enables, TAS PMID:17927810; IEA; IBA
- RpL4 (Ribosomal protein L4): enables, HDA PMID:16889426; TAS PMID:17927810; IDA PMID:23636399; IEA; 1 more
- RpL40: enables, TAS PMID:17927810; TAS PMID:2165256; IEA; IBA
- RpL41: enables, NAS PMID:12196396; TAS PMID:17927810; IEA; ISS
- RpL5: enables, NAS PMID:12368261; HDA PMID:16889426; TAS PMID:17927810; IDA PMID:23636399; 2 more
- RpL6: enables, HDA PMID:16889426; TAS PMID:17927810; IDA PMID:23636399; IEA; 1 more
- RpL7: enables, HDA PMID:16889426; TAS PMID:17927810; IDA PMID:23636399; IBA
- RpL7-like (Ribosomal protein L7-like): enables, TAS PMID:17927810; IBA
- RpL7A: enables, HDA PMID:16889426; TAS PMID:17927810; IDA PMID:23636399
- RpL8: enables, HDA PMID:16889426; TAS PMID:17927810; IDA PMID:23636399; IEA; 1 more
- RpL9: enables, HDA PMID:16889426; TAS PMID:17927810; IDA PMID:23636399; IEA; 1 more
- RpLP0: enables, HDA PMID:16889426; TAS PMID:17927810; IDA PMID:23636399; IBA
- RpLP0-like: enables, TAS PMID:17927810
- RpLP1: enables, HDA PMID:16889426; TAS PMID:17927810; IDA PMID:23636399; IEA; 1 more
- RpLP2: enables, HDA PMID:16889426; TAS PMID:17927810; IDA PMID:23636399; IEA
- RpS10a: enables, TAS PMID:17927810; IDA PMID:23636399; IBA
- RpS10b (Ribosomal protein S10b): enables, HDA PMID:16889426; TAS PMID:17927810; IBA
- RpS11: enables, TAS PMID:17927810; IDA PMID:23636399; IEA; IBA
- RpS12: enables, TAS PMID:17927810; IDA PMID:23636399; IEA; IBA
- RpS13: enables, HDA PMID:16889426; TAS PMID:17927810; IDA PMID:23636399; IEA; 1 more
- RpS14a: enables, HDA PMID:16889426; TAS PMID:17927810; IDA PMID:23636399; IEA; 1 more
- RpS14b: enables, TAS PMID:17927810; IDA PMID:23636399; IEA; IBA
- RpS15 (Ribosomal protein S15): enables, TAS PMID:17927810; IDA PMID:23636399; IEA; IBA
- RpS15Aa: enables, HDA PMID:16889426; TAS PMID:17927810; IDA PMID:23636399; IEA; 1 more
- RpS15Ab (Ribosomal protein S15Ab): enables, TAS PMID:17927810; IEA; IBA
- RpS16: enables, HDA PMID:16889426; TAS PMID:17927810; IDA PMID:23636399; IEA; 1 more
- RpS17: enables, HDA PMID:16889426; TAS PMID:17927810; IDA PMID:23636399; IEA; 1 more
- RpS18 (Ribosomal protein S18): enables, TAS PMID:17927810; IDA PMID:23636399; IEA; IBA
- RpS19a: enables, HDA PMID:16889426; TAS PMID:17927810; IDA PMID:23636399; IEA; 1 more
- RpS19b: enables, TAS PMID:17927810; IEA; IBA
- RpS2: enables, HDA PMID:16889426; TAS PMID:17927810; IDA PMID:23636399; IEA; 1 more
- RpS20: enables, TAS PMID:17927810; IDA PMID:23636399; NAS PMID:9373141; IEA; 1 more
- RpS21: enables, HDA PMID:16889426; TAS PMID:17927810; IDA PMID:23636399; IEA; 1 more
- RpS23: enables, HDA PMID:16889426; TAS PMID:17927810; IDA PMID:23636399; IEA; 1 more
- RpS24 (Ribosomal protein S24): enables, HDA PMID:16889426; TAS PMID:17927810; IDA PMID:23636399; IEA; 1 more
- RpS25: enables, HDA PMID:16889426; TAS PMID:17927810; IDA PMID:23636399; IBA
- RpS26: enables, TAS PMID:17927810; IDA PMID:23636399; IEA; IBA
- RpS27: enables, HDA PMID:16889426; TAS PMID:17927810; IDA PMID:23636399; IEA; 1 more
- RpS27A: enables, TAS PMID:17927810; IDA PMID:23636399; IEA; IBA
- RpS28-like: enables, TAS PMID:17927810; IEA; ISS; IBA
- RpS28a: enables, TAS PMID:17927810; IEA; ISS; IBA
- RpS28b: enables, TAS PMID:17927810; IDA PMID:23636399; IEA; ISS; 1 more
- RpS29: enables, TAS PMID:17927810; IDA PMID:23636399; IEA; IBA
- RpS3: enables, HDA PMID:16889426; TAS PMID:17927810; IDA PMID:23636399; IEA; 1 more
- RpS30: enables, TAS PMID:17927810; IEA
- RpS3A: enables, TAS PMID:17927810; IDA PMID:23636399; IEA; IBA
- RpS4: enables, HDA PMID:16889426; TAS PMID:17927810; IDA PMID:23636399; IEA; 1 more
- RpS5a (Ribosomal protein S5a): enables, HDA PMID:16889426; TAS PMID:17927810; IDA PMID:23636399; IEA; 1 more
- RpS5b: enables, TAS PMID:17927810; IEA; IBA
- RpS6: enables, HDA PMID:16889426; TAS PMID:17927810; IDA PMID:23636399; IEA
- RpS7: enables, TAS PMID:17927810; IDA PMID:23636399; IEA; IBA
- RpS8: enables, HDA PMID:16889426; TAS PMID:17927810; IDA PMID:23636399; IEA; 2 more
- RpS9: enables, HDA PMID:16889426; TAS PMID:17927810; IDA PMID:23636399; IEA; 1 more
- sta: enables, HDA PMID:16889426; TAS PMID:17927810; IDA PMID:23636399; IEA; 1 more
- tko: enables, TAS PMID:17927810; IEA; IBA; ISS PMID:11402041

Genes annotated directly: enables, IBA (6):
- CG14817 (uncharacterized protein)
- CG11700 (uncharacterized protein)
- Ubi-p63E (Ubiquitin-63E)
- Ubi-p5E (Ubiquitin-5E)
- CG31156 (uncharacterized protein)
- CG12725 (uncharacterized protein)

Genes annotated directly: enables, IEA (12):
- 18SrRNA:CR45841 (18S ribosomal RNA:CR45841)
- 18SrRNA:CR41548 (18S ribosomal RNA:CR41548)
- 5.8SrRNA:CR45839 (5.8S ribosomal RNA:CR45839)
- 5.8SrRNA:CR45852 (5.8S ribosomal RNA:CR45852)
- CG10602 (uncharacterized protein)
- 28SrRNA:CR45837 (28S ribosomal RNA:CR45837)
- pre-rRNA:CR45846 (ribosomal RNA primary transcript:CR45846)
- 5.8SrRNA:CR40454 (5.8S ribosomal RNA)
- 18SrRNA:CR45838 (18S ribosomal RNA:CR45838)
- 5.8SrRNA:CR45842 (5.8S ribosomal RNA:CR45842)
- 28SrRNA:CR45844 (28S ribosomal RNA:CR45844)
- pre-rRNA:CR45856 (ribosomal RNA primary transcript:CR45856)

Genes annotated directly: enables, ISM; IEA (96):
- 5SrRNA:CR33372 (5S ribosomal RNA)
- 5SrRNA:CR33388 (5S ribosomal RNA)
- 5SrRNA:CR33406 (5S ribosomal RNA)
- 5SrRNA:CR33378 (5S ribosomal RNA)
- 5SrRNA:CR33391 (5S ribosomal RNA)
- 5SrRNA:CR33414 (5S ribosomal RNA)
- 5SrRNA:CR33449 (5S ribosomal RNA)
- 5SrRNA:CR33359 (5S ribosomal RNA)
- 5SrRNA:CR33412 (5S ribosomal RNA)
- 5SrRNA:CR33426 (5S ribosomal RNA)
- 5SrRNA:CR33389 (5S ribosomal RNA)
- 5SrRNA:CR33417 (5S ribosomal RNA)
- 5SrRNA:CR33375 (5S ribosomal RNA)
- 5SrRNA:CR33437 (5S ribosomal RNA)
- 5SrRNA:CR33398 (5S ribosomal RNA)
- 5SrRNA:CR33379 (5S ribosomal RNA)
- 5SrRNA:CR33425 (5S ribosomal RNA)
- 5SrRNA:CR33377 (5S ribosomal RNA)
- 5SrRNA:CR33440 (5S ribosomal RNA)
- 5SrRNA:CR33428 (5S ribosomal RNA)
- 5SrRNA:CR33410 (5S ribosomal RNA)
- 5SrRNA:CR33442 (5S ribosomal RNA)
- 5SrRNA:CR33420 (5S ribosomal RNA)
- 5SrRNA:CR33415 (5S ribosomal RNA)
- 5SrRNA:CR33399 (5S ribosomal RNA)
- 5SrRNA:CR33441 (5S ribosomal RNA)
- 5SrRNA:CR33445 (5S ribosomal RNA)
- 5SrRNA:CR33443 (5S ribosomal RNA)
- 5SrRNA:CR33404 (5S ribosomal RNA)
- 5SrRNA:CR33447 (5S ribosomal RNA)
- 5SrRNA:CR33367 (5S ribosomal RNA)
- 5SrRNA:CR33403 (5S ribosomal RNA)
- 5SrRNA:CR33365 (5S ribosomal RNA)
- 5SrRNA:CR33385 (5S ribosomal RNA)
- 5SrRNA:CR33408 (5S ribosomal RNA)
- 5SrRNA:CR33432 (5S ribosomal RNA)
- 5SrRNA:CR33433 (5S ribosomal RNA)
- 5SrRNA:CR33439 (5S ribosomal RNA)
- 5SrRNA:CR33409 (5S ribosomal RNA)
- 5SrRNA:CR33364 (5S ribosomal RNA)
- 5SrRNA:CR33353 (5S ribosomal RNA)
- 5SrRNA:CR33380 (5S ribosomal RNA)
- 5SrRNA:CR33387 (5S ribosomal RNA)
- 5SrRNA:CR33369 (5S ribosomal RNA)
- 5SrRNA:CR33423 (5S ribosomal RNA)
- 5SrRNA:CR33393 (5S ribosomal RNA)
- 5SrRNA:CR33383 (5S ribosomal RNA)
- 5SrRNA:CR33405 (5S ribosomal RNA)
- 5SrRNA:CR33381 (5S ribosomal RNA)
- 5SrRNA:CR33418 (5S ribosomal RNA)
- 5SrRNA:CR33390 (5S ribosomal RNA)
- 5SrRNA:CR33427 (5S ribosomal RNA)
- 5SrRNA:CR33394 (5S ribosomal RNA)
- 5SrRNA:CR33411 (5S ribosomal RNA)
- 5SrRNA:CR33451 (5S ribosomal RNA)
- 5SrRNA:CR33370 (5S ribosomal RNA)
- 5SrRNA:CR33421 (5S ribosomal RNA)
- 5SrRNA:CR33355 (5S ribosomal RNA)
- 5SrRNA:CR33407 (5S ribosomal RNA)
- 5SrRNA:CR33436 (5S ribosomal RNA)
- 5SrRNA:CR33413 (5S ribosomal RNA)
- 5SrRNA:CR33424 (5S ribosomal RNA)
- 5SrRNA:CR33402 (5S ribosomal RNA)
- 5SrRNA:CR33452 (5S ribosomal RNA)
- 5SrRNA:CR33444 (5S ribosomal RNA)
- 5SrRNA:CR33448 (5S ribosomal RNA)
- 5SrRNA:CR33430 (5S ribosomal RNA)
- 5SrRNA:CR33422 (5S ribosomal RNA)
- 5SrRNA:CR33438 (5S ribosomal RNA)
- 5SrRNA:CR33450 (5S ribosomal RNA)
- 5SrRNA:CR33376 (5S ribosomal RNA)
- 5SrRNA:CR33400 (5S ribosomal RNA)
- 5SrRNA:CR33358 (5S ribosomal RNA)
- 5SrRNA:CR33396 (5S ribosomal RNA)
- 5SrRNA:CR33366 (5S ribosomal RNA)
- 5SrRNA:CR33386 (5S ribosomal RNA)
- 5SrRNA:CR33384 (5S ribosomal RNA)
- 5SrRNA:CR33361 (5S ribosomal RNA)
- 5SrRNA:CR33368 (5S ribosomal RNA)
- 5SrRNA:CR33435 (5S ribosomal RNA)
- 5SrRNA:CR33360 (5S ribosomal RNA)
- 5SrRNA:CR33392 (5S ribosomal RNA)
- 5SrRNA:CR33431 (5S ribosomal RNA)
- 5SrRNA:CR33434 (5S ribosomal RNA)
- 5SrRNA:CR33446 (5S ribosomal RNA)
- 5SrRNA:CR33382 (5S ribosomal RNA)
- 5SrRNA:CR33429 (5S ribosomal RNA)
- 5SrRNA:CR33397 (5S ribosomal RNA)
- 5SrRNA:CR33395 (5S ribosomal RNA)
- 5SrRNA:CR33362 (5S ribosomal RNA)
- 5SrRNA:CR33374 (5S ribosomal RNA)
- 5SrRNA:CR33401 (5S ribosomal RNA)
- 5SrRNA:CR33357 (5S ribosomal RNA)
- 5SrRNA:CR33419 (5S ribosomal RNA)
- 5SrRNA:CR33354 (5S ribosomal RNA)
- 5SrRNA:CR33373 (5S ribosomal RNA)

GO term: structural constituent of ribosome
The action of a molecule that contributes to the structural integrity of the ribosome.
Identifier: GO:0003735
Parent terms: is a structural molecule activity
